Organism: Homo sapiens
Source: ChEA3 tissue library, prostate
Content: genes co-expressed with the factor in samples of this tissue

Co-expressed genes (300):
FGF17, TRIM50, CLEC5A, CRIP3, CAMP, NME8, RP11-365F18.1, TSPO2, FHL5, HK3, DEFA8P, CRYGN, AC008592.3, TRBV6-5, DEFA4, ITLN1, PAQR9, CTC-224D3.1, GPSM3, PRPH2, KCNK17, NCF1C, PRRT4, TPT1P5, AGER,
TRIM10, RP11-116B13.1, RP11-652G5.2, PCARE, DOK2, RHAG, RP11-532F6.2, IP6K3, UNC5CL, DEFA3, WDR86, TREML3P, BNIP3P11, DEFA1B, MEOX2, UGT3A2, AC005682.6, CLDN22, CCL26, HEY2, MICD, RP1-199J3.5, AC011380.8, ADAMDEC1, FAM162B,
CETN4P, CLCN1, GNRH1, OPN1SW, TRIM15, TRBV19, APOM, THEMIS, DEFA1, STX11, RP1-302G2.5, RP3-347M6.1, AIF1, RPL21P44, GAPDHP42, OTOF, FRMD1, GIMAP1-GIMAP5, ARPP21, HS3ST5, CD36, AC004985.12, LTB, NAT8, CYP21A2,
AOAH, TREML4, TREML2, AL672296.1, TREM1, ACTBP8, RAB44, NCR3, LY6G6F, TMIE, HMGCLL1, ATP6V1G2, GYPA, PRRT1, PILRA, TREML1, GUCA1B, ABC7-481722F1.1, KEL, CICP3, GPR150, HSPA8P15, LST1, RP11-521C10.1, PRKAG3,
LTA, TAGAP, CPNE5, SMCO1, YBX1P4, SPTA1, CALCR, MYOM2, GFRA2, AC009014.3, RP4-756H11.5, GZMA, SOFU1, NT5DC4, LEP, AF186192.5, GCK, XCL2, WBP1LP2, ANK1, MYOZ3, CD14, RP11-53M11.5, NCF1, RP3-395C13.1,
HCLS1, SPATA9, COL1A2, GPR25, RPL23AP84, BHLHE22, P2RY13, LVRN, PGM5P4, NCF1B, CD244, TRBV20-1, MEIKIN, AC010468.1, PROK2, TXLNB, SIT1, MYO1G, LYPD2, DMTN, RP1-131F15.2, TMCC2, RP11-379K17.5, NKAPL, GIMAP8,
GYPC, ADRA1B, RP11-252I14.2, MED28P8, ABTB1, ARHGAP30, DUSP26, RP11-541E12.1, DOK3, PXT1, TIMP4, IGKV5-2, ENPP7P11, IGKV3D-11, GIMAP7, PLEK, PF4, DLX6, CCR6, TAFA1, TNFRSF10C, CLIC5, KRT8P30, CTC-451A6.5, CFAP144P2,
AC055733.1, PKD1L1, CLEC3B, RPSAP43, MTCO1P5, GPIHBP1, GPR20, GYPB, DRC1, CR1L, RP11-87N24.1, AC096582.9, DPT, TRBV7-7, RP11-148O7.2, CCDC152, DEFT1P, TRBJ2-3, RP11-492M19.3, ARL4AP2, RP11-359H3.1, AC100821.1, GTF2A1L, RP5-1003J2.4, IGKV2D-30,
AC093166.1, RP11-132M7.2, PRSS45P, VNN2, KB-1073A2.1, RP11-274B21.5, AC013429.4, RP11-38C17.1, YR211F11.2, RP11-12N13.1, TUBB3P1, TRGVA, RAMP3, PRL, MAPRE1P3, CHI3L1, TRGJP1, PTCRA, OR2A5, AC004945.1, RP11-790J24.2, DLX5, RPL7L1P8, MTCO1P29, CLPSL1,
OR6K5P, RP1-153P14.3, TRH, TRBV7-8, CTD-2278B20.1, HRH2, RP13-347D8.7, AC024162.2, RP11-578O24.2, TERF1P5, HTR3C, CTD-2182N23.1, ZIC1, TMEM217, BST1, CTD-2290C23.1, TRAT1, RP1-13D10.2, RP3-329A5.1, AC010731.6, MRPL9P1, AC083822.2, RP1-66H9.1, AC093084.1, BOLA2P3,
CICP10, RP11-43P8.2, MUSTN1, RP11-208G20.3, RP11-311H10.7, RP11-458I4.2, PHKG1P2, SLC25A37, CXCR4, PPBP, RP11-62H7.2, SCARA5, APOBEC2, AC005237.2, MTCO1P8, BOLA3P4, POM121L4P, NKX6-3, CTA-313A17.5, RP11-350G8.4, RP11-62G11.1, TRBV28, MYL3, AC004840.8, RP11-241J12.1,
MTND4P8, RP11-1396O13.1, HTR1E, RP11-552E4.3, BTNL8, HMGB1P17, EIF4BP4, GIMAP5, AC072052.7, RP4-778K6.1, SPCS2P3, NLRC4, RP11-485M7.1, SLC6A18, CD200R1, SLC22A16, FAUP2, CRISP2, RNF175, RPS3AP14, HCRTR2, ANKRD23, SUCNR1, RP11-802O23.4, RP5-1047A19.6

Transcription factor: SOX17 (SRY-box transcription factor 17)
